Set: BL2063 (CUL5)
Species: Homo sapiens
Database: Harmonizome dataset NURSA Protein Complexes
Set type: protein complex
Association: protein-protein complex associations by identification of protein in complex recovered using IP-MS
Measurement: protein complex by immuno-precipitation followed by mass spectrometry

Genes (83):
- TUBA3E (tubulin alpha 3e)
- SACK1F (scaffolding CK1 anchoring protein F)
- GTF2I (general transcription factor IIi)
- HSP90AB1 (heat shock protein 90 alpha family class B member 1)
- TUBB6 (tubulin beta 6 class V)
- PTBP3 (polypyrimidine tract binding protein 3)
- HSPA6 (heat shock protein family A (Hsp70) member 6)
- RPLP0 (ribosomal protein lateral stalk subunit P0)
- ENO1 (enolase 1)
- HSPA2 (heat shock protein family A (Hsp70) member 2)
- RPL8 (ribosomal protein L8)
- EEF1D (eukaryotic translation elongation factor 1 delta)
- RUVBL1 (RuvB like AAA ATPase 1)
- HACE1 (HECT domain and ankyrin repeat containing E3 ubiquitin protein ligase 1)
- HSPA5 (heat shock protein family A (Hsp70) member 5)
- ATE1 (arginyltransferase 1)
- MYL6 (myosin light chain 6)
- RARS1 (arginyl-tRNA synthetase 1)
- HSP90AA1 (heat shock protein 90 alpha family class A member 1)
- TUBB (tubulin beta class I)
- PCBP1 (poly(rC) binding protein 1)
- MKI67 (marker of proliferation Ki-67)
- EEF1A1 (eukaryotic translation elongation factor 1 alpha 1)
- MATR3 (matrin 3)
- TUBB4B (tubulin beta 4B class IVb)
- LMNA (lamin A/C)
- EXOSC3 (exosome component 3)
- HSCB (HscB mitochondrial iron-sulfur cluster cochaperone)
- RPS3 (ribosomal protein S3)
- EXOSC4 (exosome component 4)
- EIF2S2 (eukaryotic translation initiation factor 2 subunit beta)
- RPL7 (ribosomal protein L7)
- POLDIP3 (DNA polymerase delta interacting protein 3)
- PCMT1 (protein-L-isoaspartate (D-aspartate) O-methyltransferase)
- FASN (fatty acid synthase)
- DSG1 (desmoglein 1)
- CCT8 (chaperonin containing TCP1 subunit 8)
- SCAPER (S-phase cyclin A associated protein in the ER)
- TOP2A (DNA topoisomerase II alpha)
- ACTG1 (actin gamma 1)
- HSPA1B (heat shock protein family A (Hsp70) member 1B)
- DARS1 (aspartyl-tRNA synthetase 1)
- NUMA1 (nuclear mitotic apparatus protein 1)
- LDHA (lactate dehydrogenase A)
- KIFC1 (kinesin family member C1)
- ACTG2 (actin gamma 2, smooth muscle)
- CCAR2 (cell cycle and apoptosis regulator 2)
- CAND1 (cullin associated and neddylation dissociated 1)
- PCMTD1 (protein-L-isoaspartate (D-aspartate) O-methyltransferase domain containing 1)
- VIM (vimentin)
- TUBB2A (tubulin beta 2A class IIa)
- CAPZA1 (capping actin protein of muscle Z-line subunit alpha 1)
- FRMD7 (FERM domain containing 7)
- HSPA1A (heat shock protein family A (Hsp70) member 1A)
- DCD (dermcidin)
- RPS4X (ribosomal protein S4 X-linked)
- H2AZ2 (H2A.Z variant histone 2)
- IARS1 (isoleucyl-tRNA synthetase 1)
- CLTC (clathrin heavy chain)
- RESF1 (retroelement silencing factor 1)
- NPM1 (nucleophosmin 1)
- EEF1A2 (eukaryotic translation elongation factor 1 alpha 2)
- NFYA (nuclear transcription factor Y subunit alpha)
- DCAF4L2 (DDB1 and CUL4 associated factor 4 like 2)
- DDX39A (DExD-box helicase 39A)
- UBC (ubiquitin C)
- DNHD1 (dynein heavy chain domain 1)
- DCTN6 (dynactin subunit 6)
- EIF4A1 (eukaryotic translation initiation factor 4A1)
- NDRG1 (N-myc downstream regulated 1)
- HSPB1 (heat shock protein family B (small) member 1)
- YWHAG (tyrosine 3-monooxygenase/tryptophan 5-monooxygenase activation protein gamma)
- FLNA (filamin A)
- NUCLEOLIN (nucleolin multifunctional protein)
- CUL5 (cullin 5)
- TUBA1C (tubulin alpha 1c)
- ERH (ERH mRNA splicing and mitosis factor)
- HSPA8 (heat shock protein family A (Hsp70) member 8)
- CLCF1 (cardiotrophin like cytokine factor 1)
- CD2AP (CD2 associated protein)
- MAD1L1 (mitotic arrest deficient 1 like 1)
- FHL3 (four and a half LIM domains 3)
- ACTB (actin beta)
